# Golgi-associated vesicle lumen

Organism: Homo sapiens
Source: Gene Ontology annotations
Aspect: cellular component
Evidence codes: TAS traceable author statement

The volume enclosed by the membrane of a Golgi-associated vesicle.

Genes annotated directly (1):
- BACE1 (beta-secretase 1): located in, TAS

Identifier: GO:0070931
Parent terms: is a cytoplasmic vesicle lumen; part of Golgi apparatus; part of Golgi-associated vesicle
